Curated Gene Ontology annotations of one organism
Evidence codes: ISS sequence or structural similarity

cytoplasm (cellular component, GO:0005737)
- TDA2 (Topoisomerase I damage affected protein 2): located in, ISS
- MET7 (Folylpolyglutamate synthase): located in, ISS

mitochondrial inner membrane (cellular component, GO:0005743)
- MET7: located in, ISS

mitochondrial matrix (cellular component, GO:0005759)
- MET7: located in, ISS

tetrahydrofolylpolyglutamate synthase activity (molecular function, GO:0004326)
- MET7: enables, ISS

Organism: Saccharomyces cerevisiae FostersO
